Organism: Arabidopsis thaliana
Source: AGRIS AtRegNet (part 1 of 2)

DAP-seq targets, PMID 27203113 (4056):
WES1, QUA1, AT5G53050, CAM5, PYL7, AT5G22840, AT2G29300, AT3G14431, AT1G64035, AT2G20495, AT3G01210, AT3G52860, CEP3, GLX2-5, AT1G17340, AT3G06125, AT5G37440, AT3G25577, RAD51D, AT5G13310, GPAT6, AT3G29630, AT4G36925, GT18, AT1G33785,
CPL3, CYP707A3, RLP34, AT5G57123, SRC2, MAGO, BGAL10, AT1G20500, CHR5, AT4G08455, AT2G39210, AT4G30830, AT1G07870, AT2G12400, AT3G59940, IP5PII, ACBP5, AT3G59052, AT2G32520, AT1G07473, AT2G26455, GA2OX6, AT1G61780, AT4G29905, AT1G20990,
SADHU10-1, AT4G14740, CPR1, REP, AT1G16850, AT1G21530, AT4G12005, AT3G61028, AT1G78310, AT1G54680, ULT2, AT5G39090, ATBET12, APC6, FH6, AT5G18850, PDC3, AT5G19840, AT3G22810, AT4G19720, AT2G06045, AT1G71690, TCP11, DGS1, AT1G50270,
MYBR1, AT1G23610, AT4G35140, AT1G29660, AT1G55221, AT4G12410, EXL4, AT3G18250, AT4G29120, AT1G70270, TPPG, AT2G37310, AT3G01516, SWEET10, UMAMIT20, HR4, AT1G05030, AT3G06620, ATM, AT2G13440, AT5G19120, AT5G03140, RAP2.6, RCI3, AT1G75760,
AT5G47600, AT3G29776, CYP72A14, AT2G23540, AT1G71850, GAUT6, AT1G14670, HP6, AT1G71410, AT1G20490, AT4G35240, RDUF2, UPL5, CAND1, AT4G13070, AT2G28690, ABCG22, RNS1, AT3G05155, CYP735A2, AT1G10585, IQD24, AT1G78010, IAA29, AT4G27560,
AT1G71950, AT1G35465, AT4G27590, AT5G57700, EXLA3, AT3G03070, AT3G20150, AT1G77855, AT4G21570, AT5G12940, NAP57, AT4G18823, WRKY67, GCR1, NUDT2, RD22, AT5G11650, AT1G31990, AS2, AT1G31450, MDAR6, AT5G42050, ABCA5, AT1G68270, AT1G09490,
AT5G28280, AIRP2, AT5G12323, AT5G46595, AT5G44320, NAC025, cycp3;1, AT1G58170, RR1, AT4G01270, AT1G69580, AT4G39760, AT5G44410, MEE31, DEAR3, AT4G05150, AT2G26090, AT1G76670, AT4G35320, AT1G70640, ERD3, GlcNAc1pUT1, AT5G42825, TED4, AT1G62301,
AT1G17680, UPL2, AT1G01570, AT5G23920, PDIL1-3, AT1G06265, AT5G26730, AT1G31720, TOR, AT2G46550, AT2G37200, CDSP32, AT1G17270, AT4G22190, SEN1, AT2G43480, HS1, OPT1, MAN5, PLAT3, BBX14, LBD29, AT3G24710, OFP16, AT2G01680,
SCL5, EMB2271, AT5G44417, ROC7, CESA5, AT5G62890, AGF2, AT3G50620, PLR1, AT1G22030, AT4G28100, AT2G45040, MEE4, EMB3010, AT2G21420, MMZ3, AT3G13010, AT2G40240, AT2G43235, CYP72A7, AT5G24760, AT2G47890, AT1G74680, AT1G64530, AT5G26110,
AT5G25210, AT3G23420, AT4G16140, AT5G15010, AT1G02391, AT1G80060, AT4G29000, SMT1, MYB86, CER3, ASA2, AT5G45510, NAC075, AT4G25920, ERF4, AT1G55760, MYB13, AT4G34560, ARF6, AT4G29070, AT5G09800, AT5G15620, AT4G18680, TIP, AT1G35430,
AT3G05980, LYK3, AT3G25795, AT3G51180, ERF38, RABA1f, CSY3, KCR2, AT5G17570, AT5G41900, AT3G10430, CYP86A4, AT4G02420, RAP2.1, ABCG29, AT2G36690, AT1G55440, AT4G00005, AT5G42092, AT1G04430, AT3G13845, AT1G76590, FD3, TIM13, AT3G51360,
PGIP1, STP1, AT2G37960, AT3G07320, PYL2, DJ1B, AT2G40360, CKL13, PLC5, ENODL14, CYP71B21, AT4G28460, TBL23, ROS3, AT5G45000, CRF3, AT1G73610, AT5G25280, HIPP27, GCL1, AT5G06260, AT4G11876, AT1G33260, AT1G18680, HVA22A,
SRO1, AT3G26770, SULTR3;1, AT1G68907, AT2G18090, CPK4, AT2G40400, ERF8, AMT1;2, AT1G29160, AT1G34200, AT5G63370, AT2G41930, PTAC5, SRO3, AT2G24420, AT5G59760, AT2G44830, AT3G45245, AT5G54400, AT2G18150, ABI1, AT1G07200, PP7, AT4G37690,
AT2G25510, AT4G36500, AT4G05030, CYCJ18, AT2G13960, AT4G35510, KIN2, AT2G41870, LYM1, MAPKKK18, AT1G63340, PCK1, GH3.1, LEA4-5, AT2G17280, AT2G22890, AT2G45180, AT4G17800, AT5G37270, UGT87A2, CYP77A4, CARB, MYB65, MYB33, AT3G19560,
AT4G13840, SHY2, AT2G43420, AT1G18460, AT5G21535, LCR63, AT1G30700, AT1G50780, RD20, YUC7, AT1G71490, RGL3, STR16, AT5G54240, CKX2, FAR5, AT2G32380, AT1G08270, AT5G61412, KT2/3, AT1G04360, AT1G21540, RECQ4A, RLP15, CSLB04,
AT4G17975, AT5G44980, UCNL, AT3G22142, AT1G31258, MAP65-9, RTNLB13, MYB67, AT3G12470, AT4G28650, GATA9, RPL, ZW18, CDKC2, IRX15-L, AT2G18670, WUS, AT3G16780, AT2G24310, XTH32, SPS3F, Y14, AT1G68810, AT2G04510, DOX1,
VLN3, AGL42, AT1G54520, AT5G49435, PG2, BS1, RCD1, SR1, mtHsc70-1, AT1G04684, AT1G19960, AT5G53260, RAD51B, AT2G39980, FRS5, AT2G15640, UMAMIT17, AUF2, RABG3c, SCL3, AT1G14170, OMTF3, AT5G05320, AT2G43440, AT3G25950,
AT4G34760, AT3G28155, AT2G42450, AT5G57887, MAC3A, AT4G18070, AT5G27810, AT5G47380, AT1G08180, RTNLB3, NET1A, ASY2, AT1G71020, AT1G34220, AT1G22850, AT2G45730, AT3G51500, AT5G14860, AMY3, AT1G45160, MSI2, PRP4, HSP17.4, JAZ1, GPP1,
AT5G15740, CP1, CGR3, AT5G14130, AT2G22820, GATA4, AT3G20390, ATCSA-1, AT5G47020, AT5G27037, AT1G53340, AT5G24580, NAGK, RABB1C, AT2G37370, AT1G44810, NDL2, sks5, TZP, AT2G41090, PDF1.4, FRO1, AT5G27930, AT2G02330, Plsp2A,
AT5G44630, WRKY29, RIC7, AT4G30250, AT3G25870, AT4G33140, AT5G37381, AT1G11930, AT1G21326, LURE1.2, FLA2, FRS10, AT5G56160, SUS1, GTE2, AGP6, AT5G24340, AT1G67300, AT5G63190, SP1L5, AT3G06433, AT4G34910, AT5G23212, AT1G20070, YAB5,
AT3G51930, AT1G75360, AT4G18670, BEL10, AT1G14580, PAN, AT5G61510, AMT1;3, AT2G04090, SAHH2, AT1G22230, GH9C2, AT1G71828, AT5G40900, AT1G34044, AT2G07716, AT4G09530, AT1G52100, AT1G34040, GLYI8, AT3G19460, ATG8H, AT5G41940, emb1138, AT3G03776,
AT1G76954, MIR171b, RABH1d, FBA6, PHOT1, CYP86A1, AT1G02330, CAT3, AT3G60935, AT1G12180, ATBETAFRUCT4, AT4G20210, AT3G60328, NIC3, AT4G39955, AT3G20978, AT5G14230, AT2G27700, BGLU17, AT1G27100, AT5G65660, AT1G14780, NAC074, PRX52, AT3G15640,
MIR848, AT2G29260, CEL5, NRT1.7, AT3G48440, AT2G28510, CHR24, FMO GS-OX4, AT4G14930, AT2G43141, AT2G23120, AT3G17675, CPSF73-II, PPDK, SMC3, TOPP9, U2.3, AT1G78860, AT5G22430, AT2G25130, FRO2, AT3G26470, AT2G26695, AT1G08910, AT3G61980,
COX17, AT2G41231, AT5G23160, AT1G01453, ETP1, AT1G55365, AT5G41330, CRF12, AT3G63095, RLP32, MEE5, AT5G49334, AT3G28193, AT5G55330, AT1G52140, ATPD, AT2G35760, PAD2, CSY1, TET3, AT1G76840, GH9B1, AT1G44191, AT3G19690, AT1G13930,
AT1G11730, AT2G16810, AT5G63410, MC9, AT1G75810, AT2G46160, MRL7-L, RGP2, AT5G20885, AT4G18650, AT1G76185, AT1G80120, ZF14, AT1G67365, TRFL2, CNGC18, BGAL3, AT3G30841, MIR868, HB24, ERD5, LSH3, AT2G34590, AT3G50925, AT3G26742,
AT5G42405, AT2G46915, AT4G32190, STOP1, AT4G36052, CYCP1;1, AFP1, AT2G38152, AT1G22480, AT3G62840, eIFiso4G1, AT2G14220, AT1G64385, AT3G50682, AT1G19290, SYD, AT1G45163, AT1G67310, AT4G18340, BGLU7, AT1G55152, TLP8, SBT3.3, AT3G17580, AT5G60700,
AVP1, AT3G16850, STP6, AT5G56140, AT5G45670, IDD5, AT5G39533, KCS20, AT2G04580, CLE12, PUR ALPHA-1, ASL5, AT2G27240, AT1G49490, AT2G16367, RHA3B, AT1G27990, PIF3, SCRL23, AT3G17720, AT5G11900, AT1G64290, AT3G13500, ERD14, AT3G54460,
AT1G76700, AT5G15120, SQE3, AT3G17920, GATL2, AT3G20980, AT4G26830, GB2, AT3G45256, AT4G05497, AT5G16030, AT1G66190, AT4G30650, AT1G02190, AT1G69030, AT5G61880, AT5G16100, AT5G37480, CYP72A15, AT1G09470, THFS, AT2G01070, AT5G18260, BGLU6, AT4G11845,
AT3G11405, AT5G20800, AT3G01472, AT5G18540, AT2G26690, AT2G01020, AT2G41890, sks12, AT1G62730, PLDALPHA1, YLS9, GRP14, AT1G30845, FCLY, AT4G25930, MLS, AT1G66480, AT5G46195, AT4G28410, AT1G25400, AT1G27200, CYSA, AT3G16800, AT5G50011, AT3G62590,
AT5G18370, AT3G19550, AT5G02970, TLP5, LAC1, AT4G28703, AT5G17795, G6PD2, XYL1, AAO2, COL4, AT3G06070, 4CL8, AT5G61495, DI21, AT1G28070, AT5G20160, CHR17, AT1G31150, AT2G44360, ABCC2, RLP33, AT4G32530, AT2G34020, TAF2,
GAUT1, HMT3, AT5G19730, AT4G06547, AT3G62310, AT3G50210, AT1G58643, AT2G01034, AT2G18480, MSS1, CYN, AT1G06000, PLA-I{gamma}1, PCL1, AT4G14905, AT4G15750, MYB3R-5, OCT3, CKS, AGL8, AT2G21130, AT5G56850, HB34, AT3G05510, AT5G66240,
AT1G11850, AT3G47370, AT1G50954, AT3G28330, AT5G46874, AT3G51090, PHS1, AT1G16860, UMAMIT16-psi, AT2G16660, AT1G29980, PWP2, AT1G73920, AT1G59660, AT1G29465, AT1G32190, AT5G06930, AT1G78230, AT3G05000, FBW2, AT3G03670, MSR1, SHN2, FH3, TET14,
AFP2, AT1G04560, AT5G48020, AT3G03852, LGT9, AT5G43950, AT1G43810, HVA22E, AT2G44940, HD1, AT5G62865, AT2G22340, BSK7, NAC028, MSH6, BLH8, AT2G42490, AT5G19640, TAF8, AT5G52055, PnsL1, AT5G53500, AT4G38080, PUT4, AT5G49710,
AT1G10690, AT3G22415, BEE2, AT5G57040, AT2G29620, AT4G28811, AT3G51750, AT1G28620, AT4G18030, APRL4, AT5G10900, AT4G37483, AT5G50012, AT4G22505, AT1G06720, LRL1, BBX15, AT5G56310, AT3G44820, IBR5, AT3G25960, RP2, AT4G14380, KNAT3, AT5G44900,
AT2G39500, RABA5b, UMAMIT21, AT2G39540, RAB1C, AT4G32272, AT1G74010, AT5G22310, AT3G49300, AT2G01580, AT4G26940, PRS, CINV1, AT5G54790, AT1G04680, CAX7, ACT8, AT5G66840, AT5G15040, AT4G10540, AT2G19840, TPR3, NGA2, AT4G21213, AT5G14580,
AT4G20840, AT2G27935, AT2G04280, MIR777, AT4G21920, AT3G13950, SUVR2, CYP78A10, AT2G34910, AT5G28776, AT2G38730, AT3G10760, AT4G25433, AT5G01215, AT4G20310, PMT2, AT3G17712, AT2G42550, PIF4, CYP96A15, FLA9, AT2G22802, AT3G09980, ERMO2, PTB1,
emb1473, AT4G03010, AT2G22088, HGPT, AT2G40116, HCA2, AT3G60286, AT1G12250, CEJ1, MAPKKK14, ERF13, SUVR4, AT4G00530, AT4G09150, AT1G24210, AT2G41770, AT5G56570, ZKT, AT5G43020, AT5G67170, AT5G65400, STN8, AT5G02330, emb1211, AT2G42230,
AT3G44710, AT1G64140, XTH6, AT1G16858, AT5G42860, AT5G19315, AT5G41670, EDA34, FBA2, AT1G63230, RBL3, AT5G55040, AT1G77830, AT3G44091, AT1G73860, AT2G17680, AT3G22850, AT5G53150, CLE6, AT2G23900, 5PTASE13, AT3G01450, CYCD1;1, AT5G54067, AT1G21470,
AT2G01008, AT1G11940, AT5G32450, PI4K GAMMA 7, ICK5, AT4G08800, AT3G33058, AT1G76920, AT5G66607, sks15, SYP111, MYB32, UGT78D1, AT3G18235, AT1G07190, AT5G58300, AT1G04171, AT5G44570, CRF6, AT1G29270, AT1G19140, AT3G62988, AT5G45275, AT2G25697, RHS12,
KCO2, AT3G14240, AT4G34540, FLA17, TCP8, PEX12, SAP7, AT2G04100, AT2G43620, AT5G51890, SAUR9, AT1G07220, AT5G06634, KAK, TIP3;1, SUN2, AT4G08949, AT3G14067, AT2G43445, AT5G10130, TT4, CYS1, UBC9, AT4G24170, AT1G22065,
AT4G35380, EMB3135, AT5G03390, CYP71B32, AT1G53633, AT3G11150, AT3G60965, Hop1, AT4G20230, cICDH, AT3G14430, AT5G58680, AT5G41470, AT5G19960, AT5G26912, AT3G01490, TPK4, AT5G15660, AT3G60897, PP2CG1, AT2G45710, AT3G42180, AT2G24650, ABR1, JAZ11,
UBC10, AT1G45010, PK1, AT4G14200, PME61, AT3G45770, NPC2, AT4G40065, AT1G76870, OLEO4, AT4G14300, HIPP20, OCT5, TH9, CYP81F2, AT5G49220, PUM20, DCL4, AT3G25720, STO, AT5G62130, AT5G66770, AT1G28540, PGPS2, LSH6,
AT2G45720, AT3G06410, NTMC2T5.2, SMO1-1, SVL2, IDD11, UMAMIT15, AT1G58007, AT3G24860, BAM5, AT5G54720, TCP17, AT1G68140, RCE1, AT5G58020, AT3G06890, AT5G35935, AT1G07840, AT3G09580, HAC5, AT3G60110, AT3G13510, AT4G13400, AT3G26080, AT1G62975,
AT3G07210, AT2G43700, SCN1, MRB1, UBC4, WRKY3, UBL5, AT3G57120, AT1G78820, CESA2, AT2G01610, AT1G53060, RFC3, RECQL2, SWI3B, AT3G22510, AT1G68568, AT4G22610, AT5G45410, AT5G60990, RLK4, IQD19, BT3, MKK10, AT4G36980,
AT3G51370, PGSIP8, AT3G01400, SUN1, AT2G35945, SRF5, AT2G13690, AT4G16560, AT1G75370, AT3G43220, AT3G60972, FRUCT5, AT2G39620, AT1G51030, iqd21, LARP6a, CXIP1, PRMT11, AT2G32710, AT1G17030, AT3G25210, LAC8, AP4.3A, AT2G47680, ACO2,
AT5G25290, AT3G28160, CYP77B1, AT5G52130, AT5G49800, AT3G57830, AT2G05670, AT2G32490, AT5G40450, AT5G15870, ABCC5, OFP1, PUR5, AT2G40130, AT3G53400, AT1G10410, AT1G36150, HISN6B, UBC12, AT3G11673, AT5G14080, AT3G55720, ERF7, AT1G30350, AT3G19085,
AT1G45234, AT1G49580, TIC, AT5G04810, CLE43, AT3G48030, AT4G10650, GIP1, CLE5, AT2G40910, AT3G51190, VIIIB, PUX2, MAMI, GH9B8, AGF1, ENODL19, CAF1b, AT1G66220, AT4G38760, ENODL15, WIP4, NTT, AT5G15581, AT1G18290,
AT1G13820, G6PD5, AT1G68600, AT3G46350, AT5G19070, KCO5, AFH1, AT1G14180, AT5G44720, SPA3, AT4G16040, PYL5, AT5G21280, AT5G59250, AT4G12000, scpl48, AT5G17847, HB-3, SPD1, AT1G80130, DIS2, AT3G15585, AGP31, UGT73B2, AT3G43230,
BBX21, AT5G16550, AT3G13672, CER1, AT1G64490, MSL4, AT4G10520, AT5G49530, AT5G58005, AT5G08390, ILL6, AT5G63130, AT3G21680, CYP83A1, XXT5, RAS1, AT2G44630, AT5G65300, LTL1, NAD-ME2, AT4G19380, AT2G36695, AT2G40200, EMB2756, SAM-2,
AT5G05090, ACBP4, Hsp70-15, AT1G24620, RAB28, JP630, AT5G41590, AT5G19030, RPS2, SLAH2, TRX z, AT3G56770, KNAT4, AT5G05550, SRF7, COR413-PM1, PAB8, AT1G74640, MGT4, GLY3, AT4G23420, AT2G26720, EXT3, PP2-A13, AT2G38480,
SS3, DES1, AT3G56460, AT2G14080, NEDD1, PUP4, ZFP8, AT1G66360, AT5G07315, AT5G22390, AT2G45870, AT5G16160, ZIFL1, AT2G35970, FBS3, ARFB1C, AT2G40250, LSF1, AT5G02450, AT4G14090, TRANS11, AT3G02900, MEE27, AT3G15480, IAA28,
AMR1, AT1G73850, AT1G25472, AT2G45670, AT1G68585, AT5G37750, AT5G47660, AT3G27360, AT5G36100, SUVH7, SK32, AT1G66553, AT5G62350, AT1G59535, AT4G38810, PLP9, PLP3b, IQD23, TBL16, CSP41A, AT5G23903, WIN1, AT59, AXS2, AT4G05071,
AT5G46900, AT5G64550, AT5G53270, MYB73, AT5G19890, AT1G44542, AT1G44760, WOX1, AT5G04160, NCED2, AT3G48195, PERK12, AT5G04170, TBL5, MLO3, AT1G35513, AT3G02750, AT5G43530, AT1G04470, LOL1, AT5G18430, AT4G28200, CXE12, AT4G13266, AT1G48890,
AT5G11020, AT3G49980, AT5G60978, NUA, AT3G19680, SPS2, AT3G62000, BEH4, RAP2.9, RSL1, CLPC1, AT4G03115, AT2G39000, JAX1, AT2G31940, JAG, COB, AT3G60730, AT1G56555, AT2G05260, AT5G02021, AT3G60380, AMSH1, MST1, AT1G31090,
RSZ22, UBP12, AT3G13224, AT5G45360, AT5G41270, MPK11, ELF7, AT3G17130, AT4G36850, AT1G11770, AT5G09620, PGSIP3, CYP71B31, MRLK, AT1G19000, AT5G47360, AT5G59080, AT1G24600, AT1G60380, AT2G47640, IPT6, HB40, TEL2, AT1G34580, AT5G46870,
AT3G47400, AT3G19020, HAM1, AT1G55915, ACA4, AT1G24330, AT5G22320, AT3G25725, DEG1, LAS, UNG, RRP4, AT5G13520, CSLA02, AT5G11325, AT5G18710, NAC032, ILP1, AT-HF, CLL2, PUT5, CYP76C6, AT3G12950, AT5G58900, ELIP1,
AT5G51670, AT3G30250, AUG4, PUP14, AT2G16750, AT1G62770, CAT4, ATAF2, AT1G19230, CKX5, AT5G54630, AT2G36320, CYP71B5, AT2G20060, AT4G29780, AT4G00390, HB25, ATA1, NRT1.1, AT5G51440, AT5G64480, AT1G19470, AT3G46430, AT1G55260, NUDT21,
AT4G34960, AT3G04500, XERICO, AT3G30582, UGT72E2, AT5G19875, TPS8, CYCA1;1, MAP2B, AT5G38300, AT1G13370, AT2G24255, HPR3, ARF16, AT4G18570, GolS3, AT4G04221, AT3G61200, MYB3R-4, AT2G27830, AT5G56990, AT5G22080, AT5G58410, AT2G09800, TAF13,
AT1G21010, AT3G11960, ATCSLC08, CHX24, AT2G36130, TRM4, AT2G34970, AT1G53163, AT3G30380, AT3G55550, SCO3, PAL4, Cand6, AT3G15680, HPR, MEMB12, AT2G14846, AT3G14060, TLL1, AT3G19500, AT3G43180, GLT1, AT1G67570, AT1G18440, AT5G07870,
RAP2.12, PSAT1, AT5G11850, TPPH, AT3G14120, AT5G27510, AT3G29773, AT2G38920, AT4G15960, GDPD2, AT4G03260, AT1G20530, AT3G27330, AT2G42520, AT5G13560, FU, LOI1, AT5G42570, AT1G20730, AT1G73210, AT5G25950, AT5G48970, AT3G07860, XIC, AIRP1,
AT5G20790, AT2G39795, AT2G22080, SIB1, SOL1, AT4G24780, AT1G47440, AT3G48510, AT5G05965, EDA31, FMO, SCPL12, AT1G36210, AT2G31005, AT1G76360, CUC1, C/VIF2, ROC5, PYL13, AT4G40050, CYP96A5, AT2G42170, AT3G55940, PLC1, scpl20,
AT3G60680, AT1G33840, SUMO3, AT2G07835, ATRER1C1, AT2G46170, DPBF2, AT5G54990, AT1G32290, AT5G05330, AT3G58795, SLOMO, AT5G65590, AT3G57400, AT5G06670, Sadhu4-2, OXS2, AT5G03660, AT3G63340, AT1G76910, DEP, AT4G29690, AT4G33980, AT5G38460, AT1G63830,
AT4G09420, AT1G03220, WRKY40, ATPMEPCRC, AT3G18777, AT1G26921, AT5G37550, GIS2, AT1G20970, AT1G47280, SLK1, CRF1, AT4G10130, XXT3, AT5G66816, AT1G72240, MIR165b, AT3G23040, NTRB, AT1G49475, APG8A, AT3G18282, AT2G29970, AT5G10830, PRA1.E,
ZIP3, AT5G39020, AT5G21110, AT3G11590, HB23, SIP1, VHA-A, PP2C5, AT1G16950, MES9, GAUT10, AGP10, AT4G23540, ABCG34, AT1G12990, AT2G34370, AT3G07090, AT4G30780, PP2A-1, MMH-1, AT3G60200, PGM2, AT3G22410, SERPIN1, AT1G73480,
AT1G22610, AT3G26590, AT4G13120, AT5G49790, AT5G36937, AT3G25790, AT4G25310, AT5G03795, AT1G31550, AT3G44798, AT2G15325, AT3G06778, AT2G37290, AT4G30090, FIP1, emb2734, ATL9, AT1G50690, AT3G59580, AT5G52410, MUR3, WRKY4, AT1G56020, PGA4, ACOS5,
AT4G16550, DRT102, DEAR2, AT1G64820, TROL, CHX2, AT5G13360, AT2G18570, SAT32, AT2G21830, AT5G05190, NLP7, AT3G06240, AT4G11040, PP2-A11, AT3G62620, AT3G53600, AT3G41979, AT3G51238, AT2G27310, AT5G10420, AT4G21902, PyrD, MCM6, XLG2,
AT3G20720, GolS1, CEG, BGLU3, AT2G41445, SCL8, ACS8, PIP5K6, AT1G62520, AT1G17540, RLK902, AT3G04590, AT1G27700, AT1G77600, AT2G01021, AT5G67010, AT3G52830, AT3G15520, AT5G67430, AT3G49220, AT4G22580, AT3G09440, CASP1, AT2G35460, BTI3,
AT1G01930, AT2G25185, LHB1B2, AT2G05790, AT4G14100, NGA4, AT5G44080, TPPE, CRF4, AT4G10700, AT5G56050, PME3, AT5G50040, FLA1, RBE, AT2G25760, HAL3A, AT3G56370, AT5G12900, ATL2, SKS6, AT3G48860, AT1G54740, PCS1, AT3G50280,
GEX3, AT1G10880, SCAMP2, AT3G48600, AT1G25530, MAC5C, AT3G26782, AT2G20100, AT1G06980, AT1G17345, AT1G49790, AT1G30200, AT5G61990, AT2G35090, AT1G52855, NET1B, C/VIF1, AT4G03823, ECT5, WRKY11, WRKY10, AT1G22410, iqd32, AT5G66150, AT3G09030,
AT4G31985, AT1G01210, RCI2B, AT5G56100, TCP14, TRM5, AT1G35920, AT4G22380, CB5-A, BETA-TIP, SDR2, RR23, AT1G69050, NTL8, AT3G44950, AT2G18690, PUB17, AT5G35760, GTE6, AT1G54095, HGO, AT5G26790, ELI3-2, BAG3, AT1G02070,
SIG2, DPMS2, AT1G12440, AT5G61140, APG2, AT5G23850, AT4G08867, AT1G61590, BGLU29, AT4G24110, ROXY1, CML41, COR15B, MIR824, AT3G11773, AT3G61020, AT2G33630, AT1G80960, AT1G53400, AT2G30300, AT3G01430, AT4G15690, CESA6, MIR398a, AT3G14800,
AT1G18610, AT1G64650, ARA12, AT3G06750, AT2G01130, AT5G22690, AT3G11530, BRD4, AT4G36640, AT3G57157, BZS1, HBT, COL5, AT4G23520, AT3G21360, DRH1, AT1G70150, AT5G44530, QWRF2, MAKR2, LTI78, TBL45, PXY, AT4G13220, AT5G01980,
COL9, ACT1, AT2G20835, AT5G42720, AT2G19825, AT1G19400, PLAT2, AT3G22070, RHA3A, CPK15, AT5G64250, AT4G10270, AT1G26270, AT5G01880, KPHMT1, XT2, AT2G04495, ProT3, ERD7, AT1G55240, AT4G01640, ATGLR1.2, DGK7, AT4G31140, AT1G24610,
AT1G11655, AT5G45920, AT3G28350, AT5G38720, PHT4;2, PMEPCRF, INVH, EXPB3, HDG1, AT1G77480, AT5G39410, AT5G23350, GIK, AT1G73930, AT4G33870, AT2G35840, AT1G02870, AT5G44400, BBX16, AT2G43590, RALFL14, AT2G19000, AT1G55680, AT4G11310, AT2G45910,
AT3G60710, AT1G11210, ACR7, UNE9, AT1G28600, AT5G25960, AT1G45688, AT5G53905, AT5G52390, BKI1, AT2G44175, AT2G38695, AT1G69950, AT3G15470, AT4G03600, IQD31, ASML2, AT3G56780, AT1G08050, AT5G62720, AT5G49600, ABF1, AT2G18890, NFU4, AT1G08940,
HVA22D, AT4G00467, AT5G03100, cpHsc70-2, AT1G62970, AT3G10610, SEC14, AT5G33330, AT2G28270, XTH13, UGT85A4, AT3G14390, GRF1, GRF5, PAP25, AT4G33070, RXF26, MES10, MYB108, HB-1, AT3G25727, AT5G60760, ATGP4, ABCI19, VHA-A1,
AT1G62050, IBH1, AT5G60190, AT1G79600, AIF1, SK1, CRCK2, AT1G69080, MGP2, AT1G14590, AT2G02061, RABG3B, LNO1, AT3G26130, JAZ3, AT2G27229, MIR166a, NAC064, AT5G37310, AT5G46040, AT1G17620, AT1G64890, AT2G16360, SLD1, ML1,
AT5G20870, AT3G10510, AT5G08580, AT5G06440, AT3G07010, AT1G04425, GATA5, BG_PPAP, NF-YA10, LTI30, ARR11, AT5G37145, AT4G00870, SULTR3;4, AT1G77500, MYB29, AT1G50920, HERK1, AT2G36030, POR, AT3G43825, AT1G28660, AT1G18810, AT3G53668, PID,
AT1G13350, AT2G42220, LAC10, AT3G29037, AT2G19460, AT1G72760, AT5G46600, ADT1, AT1G02470, AT5G65960, TIP2, SD2-5, CYP94D1, AT2G07811, AT5G55893, AT2G27790, WOX13, AT4G31470, AGP18, TRM20, AT3G44840, GSTU6, AT1G03830, AT1G70250, AT5G25530,
ABCB7, CRCK1, COBL11, RAD23B, AT4G17453, PHO1, AT5G44565, sks10, AT4G17260, AT2G17880, MUB5, AT3G21900, AT5G26630, AT4G32860, AT5G15700, SR34a, TRM21, AT1G56670, MYB113, AT3G10810, AT1G02020, TRS120, WRKY18, ML5, AT1G08800,
emb1692, AT3G27110, AT1G15450, AT5G63170, AT1G05140, AT1G61740, AT5G08060, AT5G24155, AT3G16370, TRM15, UBP25, AT2G01970, ATK2, AT3G06170, AT4G10230, SAUR28, AT1G08530, AT1G08315, AT5G16740, PARVUS, CESA1, SOS5, UMAMIT32, HHP1, AT4G22265

Transcription factor: DREB1A (AT4G25480)
